Organism: Homo sapiens
Source: Enrichr library PFOCR Pathways 2023
Set type: genes read from a pathway figure of a published paper
Resource: https://pfocr.wikipathways.org/

Genes (9):
- CD40 (CD40 molecule)
- EGF (epidermal growth factor)
- HDAC2 (histone deacetylase 2)
- LTA (lymphotoxin alpha)
- NGF (nerve growth factor)
- NLK (nemo like kinase)
- RELB (RELB proto-oncogene, NF-kB subunit)
- TIRAP (TIR domain containing adaptor protein)
- TRADD (TNFRSF1A associated via death domain)

Gene list: PMC7816800 F6
Study: PMC7816800
